Compounds and their targets, DGIdb
Organism: Homo sapiens

BPI-9016: MET (inhibitor; ChEMBL); AXL (inhibitor; ChEMBL)
EMB-01: MET (inhibitor; ChEMBL); EGFR (inhibitor; ChEMBL)
BMS-817378: MET (inhibitor; ChEMBL); KDR (inhibitor; ChEMBL)
SGX-523: MET (inhibitor; ChEMBL, GuideToPharmacology)
AMG-337: MET (inhibitor; ChEMBL, GuideToPharmacology); CYP3A4 (inhibitor; GuideToPharmacology)
GOLVATINIB: MET (inhibitor; ChEMBL, GuideToPharmacology, TTD); KDR (inhibitor; ChEMBL, GuideToPharmacology, TTD)
AMG-208: MET (inhibitor; ChEMBL, MyCancerGenome)
SAR-125844: MET (inhibitor; ChEMBL, TTD)
TELISOTUZUMAB: MET (inhibitor; ChEMBL, TTD)
EMD-1204831: MET (inhibitor; ChEMBL, TTD)
JNJ-38877605: MET (inhibitor; ChEMBL, TTD)
MK-8033: MET (inhibitor; ChEMBL, TTD); MST1R (inhibitor; ChEMBL)
SU11274: MET (inhibitor; DTC, GuideToPharmacology); MAPK14 (DTC); CBL (CIViC)
AM7: MET (inhibitor; GuideToPharmacology)
D6808: MET (inhibitor; GuideToPharmacology)
DALMELITINIB: MET (inhibitor; GuideToPharmacology)
GUMARONTINIB: MET (inhibitor; GuideToPharmacology)
OMO-1: MET (inhibitor; GuideToPharmacology)
VABAMETKIB: MET (inhibitor; GuideToPharmacology)
ELZOVANTINIB: MET (inhibitor; GuideToPharmacology); SRC (inhibitor; GuideToPharmacology); CSF1R (inhibitor; GuideToPharmacology)
COMPOUND 27 [PMID: 21123062]: MET (inhibitor; GuideToPharmacology); STK38L (inhibitor; GuideToPharmacology); STK16 (inhibitor; GuideToPharmacology)
VEBRELTINIB: MET (inhibitor; GuideToPharmacology, TTD)
C-MET INHIBITOR MK2461: MET (inhibitor; TALC)
JNJ38877605: MET (inhibitor; TALC); KRAS (CIViC)
C-MET INHIBITOR AMG 208: MET (inhibitor; TALC, TTD)
MET TYROSINE KINASE INHIBITOR SGX523: MET (inhibitor; TALC, TTD, TdgClinicalTrial)
COMPOUND 14 [PMID: 23634668]: METAP1 (inhibitor; GuideToPharmacology)
D-METHIONINE: METAP2 (TTD)
EVEXOMOSTAT: METAP2 (TTD)
PPI-2458: METAP2 (TTD, TdgClinicalTrial)
FUMAGILLIN-DERIVED POLYMER CONJUGATE XMT-1107: METAP2 (TdgClinicalTrial)
ACLIMOSTAT: METAP2 (inhibitor; ChEMBL)
BELORANIB: METAP2 (inhibitor; ChEMBL, GuideToPharmacology, TTD, TdgClinicalTrial)
XMT-1191: METAP2 (inhibitor; GuideToPharmacology)
STM2457: METTL3 (inhibitor; GuideToPharmacology)
STC-15: METTL3 (inhibitor; GuideToPharmacology)
MONOCLONAL ANTIBODY 11D10 ANTI-IDIOTYPE VACCINE: MFGE8 (TdgClinicalTrial)
BRE-3 90Y: MFGE8 (binder; ChEMBL)
MONOCLONAL ANTIBODY11D10 ANTI-IDIOTYPE VACCINE: MFGE8 (vaccine; TALC)
RESVERATROL 4'-METHYL ETHER: MGAM (DTC)
